# transcription factor TFIIK complex

Organism: Arabidopsis thaliana
Source: Gene Ontology annotations
Aspect: cellular component
Evidence codes: IBA biological aspect of ancestor; IEA electronic annotation

A transcription factor complex that forms part of the holo TFIIH complex. In Saccharomyces/human, TFIIK contains Ccl1p/Cyclin H, Tfb3p/MAT1 and Kin28p/CDK7.

Genes annotated directly (4):
- CAK4 (CDK-activating kinase 4): part of, IEA; IBA
- CDKD1;1 (cyclin-dependent kinase D1;1): part of, IEA; IBA
- CDKD1;3 (cyclin-dependent kinase D1;3): part of, IEA; IBA
- CYCH;1 (cyclin H;1): part of, IBA

Identifier: GO:0070985
Synonyms: TFIIK complex
Parent terms: is a RNA polymerase II transcription regulator complex; part of transcription factor TFIIH holo complex
